Set: POLR2AphosphoS2 myocyte mm9
Species: Mus musculus
Database: Enrichr library ENCODE TF ChIP-seq 2015
Set type: target genes near binding peaks of a transcription factor in ChIP experiments
Resource: http://genome.ucsc.edu/ENCODE/downloads.html

Genes (2000):
1110059G10Rik 1700001G17Rik 1700007L15Rik 1700030J22Rik 1700034P13Rik 1700065D16Rik 1700088E04Rik 1700105P06Rik 1700113A16Rik 1700123M08Rik 1810009A15Rik 1810014B01Rik 1810055G02Rik 2210408F21Rik 2300009A05Rik 2310009B15Rik 2310011J03Rik 2310034G01Rik 2610005L07Rik 2610035D17Rik 2610507I01Rik 2810002D19Rik 2810021J22Rik 2810029C07Rik 2810405F15Rik
3110001I22RIK 4833439L19Rik 4921524J17Rik 4930413G21Rik 4930471M09Rik 4930549G23Rik 4933404O12Rik 4933405D12Rik 4933406I18Rik 5031434O11Rik 5730455P16Rik 6030458C11Rik 9130008F23Rik 9330151L19Rik A230056J06Rik A330069E16Rik A830052D11Rik A930016O22Rik AA465934 Aacs Abcb6 Abcc1 Abhd12 Abhd13 Abhd17a
Abhd6 Abhd8 Abraxas2 Acad10 Acad12 Acad8 Acads Acap2 Acbd5 Acer3 Acly Acot2 Acrbp Actc1 Actn3 Actr10 Actr1b Actr6 Acy1 Adamtsl5 Adar Adck1 Adgrl1 Adm Adora2b
Agap1 Agfg1 Agfg2 Agl Ago3 Agpat2 Ahcyl2 AI314180 AI846148 Aimp2 Akap11 Akap13 Akr1b7 Aldh4a1 Aldh7a1 Alg11 Alg13 Alg14 Alg6 Alg8 Alkbh3 Alpk3 Als2 Amacr Amfr
Ammecr1 Anapc16 Anapc2 Ankle1 Ankle2 Ankrd13d Ankrd23 Ankrd26 Ankrd37 Ankrd39 Ankrd40 Ankrd44 Ano6 Antxr2 Anxa1 Anxa4 Anxa6 Aoc2 Aox1 Ap1ar Ap1m1 Ap2a2 Ap3s2 Ap4e1 Apex2
Apobec2 Apoo Apoo-ps Appl2 Arap1 Arb2a Areg Arf2 Arfgap1 Arfgef1 Por Arhgap12 Arhgap17 Arhgap27 Arhgap39 Arhgef39 Arid5b Ark2n Arl14ep Arl3 Armc1 Armc7 Armcx4 Armcx5 Armcx6
Arpc3 Arpp19 Arrb2 Arrdc3 Arsk Art1 Asap2 Asb1 Asb3 Ascc2 Asl Asph Asxl1 Atf7 Atg12 Atg4d Atmin Atp11b Atp23 Atp5mk Atp5pd Atp6v0a1 Atp6v0a2 Atp6v0d1 Atp6v1a
Atp6v1d Atp8b3 Atp9b Atpaf2 Atrx Rad54l Atxn1 Atxn3 Atxn7l1 AY074887 B2m B330016D10Rik B3gnt4 B4galt1 B4galt6 B930059L03Rik Babam1 Babam2 Bad BB557941 Bbs1 Bbs10 Bbs9 BC016423 BC017158 BC029722
BC030336 BC048609 BC055324 Bcap29 Bcar1 Bckdha Bcl10 Bcl2l11 Bcl2l13 Bcl2l2 Bet1 Bhlhe40 Bid Blmh Bloc1s3 Blvra Blzf1 Bmf Bod1 Bod1l Borcs8 Bpnt1 Brms1 Bsdc1 Btaf1
Btbd7 Btbd8 Btg2 Btg3 Bub1 Bud13 C130083M11Rik C1qbp C2cd2l C330018D20Rik C530005A16Rik C920009B18Rik C920021L13Rik Ca13 Ca9 Cab39 Cab39l Cabin1 Cabyr Cachd1 Cacng1 Cad Cadm1 Calr3 Camkk1
Caml Camsap1 Camta1 Cant1 Canx Capns1 Card19 Carnmt1 Caskin2 Casp3 Castor2 Cav2 Cbl Cbr2 Cbx4 Cbx7 Cbx8 Ccdc117 Ccdc126 Ccdc15 Ccdc28a Ccdc59 Ccdc66 Ccdc71 Ccdc86
Ccdc90b Ccl2 Ccl25 Ccnc Ccnd2 Ccndbp1 Ccnh Ccnj Cct3 Ccz1 Cd46 Cdc16 Cdc37l1 Cdc42ep2 Cdh13 Cdh18 Cdip1 Cdk10 Cdk5rap3 Cdk7 Cdo1 Cend1 Cenpf Cenpw Cep120
Cep128 Cep131 Cep152 Cep19 Cep20 Cep295 Cep63 Cep70 Cep78 Cep85l Cep89 Cep97 Cetn4 Cfdp1 Chac2 Chaserr Chchd1 Chd2 Chek1 Chfr Chmp1b Chmp4b Chmp7 Chordc1 Chp1
Chrna1 Chst1 Chst2 Chtf8 Ciapin1 Cib1 Cilp2 Cisd1 Clec2d Clns1a Clock Clpp Clptm1l Clpx Cmc1 Cmya5 Cnbp Cnep1r1 Cnot3 Cnr1 Cnst Cntln Coa4 Coil Col11a2
Col16a1 Col1a1 Col1a2 Col4a1 Col4a2 Col6a1 Commd1 Commd2 Commd6 Commd8 Copb2 Cops2 Copz2 Coq10b Coq2 Coq8b Cotl1 Cox15 Cox18 Cox6a2 Cox7a2 Cped1 Cplane1 Cpne1 Cpne3
Cpsf2 Cpsf4 Creg1 Creld2 Crim1 Crkl Crlf3 Crtc2 Cry1 Cse1l Cspg4 Csrp1 Csrp3 Cstb Ctc1 Scp2 Ctnnal1 Ctnnbip1 Ctr9 Ctsd Ctsl Cuedc2 Cutc Cx3cl1 Cyb5r3
Cyp20a1 Cyp2u1 Cyp4f13 Cyp4f16 Cyth2 Czib D130043K22Rik D17H6S53E Dancr Dand5 Dars2 Dazap1 Dcaf1 Dcaf5 Dcdc2b Dclk1 Dclre1c Dcps Dcun1d1 Ddb1 Ddb2 Ddost Ddx17 Ddx18 Ddx47
Ddx49 Ddx50 Ddx52 Ddx55 Ddx56 Def6 Dele1 Dennd11 Depdc1b Depdc5 Depp1 Desi1 Det1 Dexi Dgat1 Dgat2 Dgcr8 Dgkq Dhcr7 Dhdds Dhrs1 Dhrs7 Dhx16 Dhx33 Dhx34
Dhx8 Diaph2 Dido1 Dis3l2 Dll1 Dmac2 Dmac2l Dmap1 Dmtf1 Dnaaf9 Dnah10 Dnaja2 Dnajb12 Dnajb14 Dnajc15 Dnajc25 Dnajc5 Dnal1 Dnal4 Dnmbp Dnmt3a Dnttip2 Dock1 Dock11 Dock9
Dok4 Donson Dot1l Dpcd Dph1 Dph2 Dph3 Dpp3 Dpp9 Dpyd Dram1 Dram2 Drap1 Dtymk Dubr Dusp18 Dusp19 Dusp23 Dusp3 Dusp7 Dut Dvl1 Dvl2 Dync2i1 Dync2li1
Dzip3 E130308A19Rik E130317F20Rik Ebna1bp2 Ecd Ecm1 Ecsit Eda2r Edem2 Eef1a1 Eef1akmt2 Eef1g Eeig1 Eepd1 Efhd2 Efl1 Efna4 Ehbp1l1 Ehd2 Eid1 Eid2 Eif1a Eif2ak1 Eif2b4 Eif2d
Eif3h Eif4g3 Eldr Ell2 Elmod2 Eloa Elovl5 Elovl6 Elp3 Elp4 Emc10 Emc4 Emd Eml4 Emp3 Enah Engase Eno2 Eno3 Entr1 Eogt Nbl1 Epb41l5 Epg5 Ephb2
Ephb3 Ephb4 Ephb6 Eps15l1 Erbb2 Ercc6l2 Ereg Ergic1 Ergic3 Ern1 Ero1a Esrra Esyt1 Etaa1 Etf1 Erf Etfdh Etv1 Etv3 Etv5 Evc2 Exoc2 Exoc3 Exog Exosc1 Exosc3
Eya3 Ezh1 F2r F3 Faf1 Faim Fam107b Fam117a Fam120b Fam13b Fam149b Fam151b Fam168a Fam168b Fam171b Fam193b Fam220a Fam227a Fam3c Fam50a Fan1 Fance Far1 Farp1 Fas
Fastk Fastkd5 Fbf1 Fbxl12os Fbxl5 Fbxo10 Fbxo38 Fbxo42 Fbxo48 Fbxo9 Fbxw17 Fbxw4 Fcgrt Fggy Fignl1 Fis1 Fkbp15 Fkbp1b Fkbp7 Fkbpl Fmnl2 Fmr1 Fn3k Fn3krp Fndc10
Focad Foxc2 Foxk1 Foxn2 Foxo3 Fpgs Fra10ac1 Fscn3 Fstl3 Ftsj3 Fubp1 Fundc2 Fus Fut8 Fxr2 Fxyd4 Fyttd1 Fzd2 Fzd6 Fzd7 G2e3 G6pc3 Gabbr1 Gabre Azin2
Gak Galnt18 Gas2l1 Gas5 Gata3 Gbf1 Gcc1 Gcc2 Gcfc2 Gch1 Gchfr Gcnt4 Gcsh Rgs16 Gdpd1 Gem Gemin6 Gemin8 Get1 Ggact Ggcx Ggt7 Ghr Gins4 Gipc1
Git2 Gk5 Gle1 Glod4 Glrb Glrx Gls Glyr1 Gm10033 Gm10069 Gm10421 Gm14379 Gm15708 Gm16861 Gm1976 Gm20337 Gm38431 Gm4285 Gm4532 Gm527 Gm6793 Gm7334 Gm9776 Gmnn Gna11
Gna13 Gnai2 Gnb1 Gng12 Gng14 Gng3 Gng8 Gnl3 Gnpat Gnpda2 Gnpnat1 Golm1 Golt1b Gorab Gosr2 Gpat3 Gpat4 Gpatch4 Gpc6 Gpcpd1 Gphr Gpn1 Gpr146 Gprasp1 Gprasp3
Gprc5b Gps1 Gpsm2 Gramd1b Gramd2b Grhpr Gripap1 Grn Grpel2 Grsf1 Gsap Gsdme Gsk3b Gsn Gspt2 Gss Gstcd Gstm5 Gsto1 Gsto2 Gt(ROSA)26Sor Gtf2b Gtf2e1 Gtf2f2 Gtf2h3
Gtf3a Gtf3c1 Gtf3c2 Gtf3c3 Gucd1 Guf1 Gzf1 H1f2 H1f3 H1f4 H2-Q4 H2ac21 H2ac25 H2aj H2bc14 H2bc8 H3c10 H4c1 H4c8 H4c9 Habp4 Hacd2 Hapln4 Harbi1 Hars1
Haus2 Haus4 Haus5 Haus6 Haus7 Hbegf Hccs Hdac10 Hdgfl2 Hdhd2 Hdlbp Heatr5a Hectd3 Helb Hells Hemk1 Hephl1 Herc2 Hexd Hgsnat Hic2 Hikeshi Hint3 Hirip3 Hmgcl
Hmgxb4 Hmox2 Hnrnpa3 Hnrnph2 Hook3 Hoxa1 Hpdl Hpf1 Hps1 Hs1bp3 Hsd17b10 Hsp90b1 Hspa1b Hspa5 Hspa9 Hspb2 Hspbap1 Hspbp1 Hus1 Hycc1 Hypk Dap Icmt Id2 Idh3g
Ids Ifrd2 Ift46 Ift56 Ift74 Ift88 Iftap Igf2r Ighmbp2 Ik Ikbkb Il6st Impact Impdh1 Ing5 Ino80b Inpp1 Inpp4a Inpp5b Inpp5k Ints10 Ints13 Ints5 Ints7 Ipo11
Ipo8 Ipo9 Iqgap3 Irf9 Isg20l2 Itm2c Itpkc Itpr1 Itsn1 Jak1 Jpt2 Jrk Kank2 Kansl2 Kantr Kat2a Katnal2 Kbtbd2 Kbtbd7 Kcnab3 Kcnk5 Kctd3 Kctd6 Kdm5b Khdrbs3
Khnyn Khsrp Kif20b Kif26b Kirrel1 Kiss1r Sco1 Klf7 Klhl12 Klhl17 Klhl25 Klhl7 Klhl8 Kmt2a Kpna1 Kpna3 Kpna6 Kxd1 Lactb2 Lag3 Lamc1 Lamtor1 Lancl1 Lars2 Lats1
Layn Lca5 Lca5l Lclat1 Lcorl Ldaf1 Ldb1 Lekr1 Letmd1 Lgals9 Lin52 Tgs1 Litaf Llph Lman2l Lmf1 Lmod2 Lmtk2 LOC100503496 Lonrf3 Lpcat3 Lpin3 Lrfn4 Lrp5 Lrrc58
Lrrc61 Lrrc8c Lrrd1 Lrrfip2 Lrriq3 Lrrk2 Lrwd1 Lsm14b Lsm7 Lss Lta4h Ltv1 Lxn Lypla1 Lyrm2 Lysmd2 Lysmd3 Lysmd4 Lztr1 Macroh2a1 Maea Mageb3 Maged1 Magi3 Magoh
Magohb Malat1 Man1b1 Man2a1 Man2a2 Man2b1 Map2k3 Map3k10 Map4k2 Mapk1ip1l Mapk7 Mapk9 Mapkapk5 Mapre1 MARC2 Marchf8 Marcks Mars1 Mat2a Mau2 Mbd2 Mbd4 Mbip Mboat1 Mboat2
Mcm5 Mcrip2 Mcts2 Mdc1 Mdh1 Mdh2 Mdm4 Meaf6 Meak7 Med10 Med12 Med20 Med23 Med28 Med4 Med9 Med9os Megf10 Met Metap1d Mettl16 Mettl6 Mettl9 Mfap1a Mfhas1
Mfsd1 Mfsd2a Mib1 Micu1 Micu2 Miga2 Mims1 Mink1 Mir130a Mir18 Mir1932 Mir196b Mir199a-1 Mir199a-2 Mir3074-2 Mir3075 Mir3107 Mir351 Mir365-2 Mir3960 Mirlet7i Mis18bp1 Mitd1 Mki67 Mknk1
Mkrn1 Mkrn3 Mks1 Mmaa Mmp14 Mms22l Mnd1 Mob1b Mob2 Mocs2 Mok Mon1a Morn2 Mphosph6 Mphosph8 Mre11a Mreg Mrm3 Mrnip Mrpl1 Mrpl12 Mrpl13 Mrpl14 Mrpl15 Mrpl35
Mrpl39 Mrpl49 Mrpl50 Mrpl58 Mrps18a Mrps22 Mrps33 Mrtfa Msh2 Msn Msrb3 Msto1 Mtch2 Mtcp1 Mterf4 Mtf2 Mthfd2l Mtln Mtmr2 Mto1 Mtpap Mtr Mtrex Mtrr Mul1
Mvd Mycl Myd88 Myh10 Myh7b Myo1e Myo1d Myo5a Myo6 Myo9a Myom3 Naa16 Nabp2 Nat8f1 Ncaph Ncbp3 Nceh1 Ncstn Nctc1 Ndc80 Nde1 Ndfip1 Ndufaf2 Ndufaf6 Ndufaf7
Ndufb5 Ndufs6 Ndufv3 Nedd1 Nek1 Nelfcd Nfatc1 Nfe2l1 Nfx1 Nfyb Ngf Ngrn Nhlrc3 Nhsl2 Nin Ninj1 Nip7 Nkiras2 Nlk Nme4 Nme6 Nnt Noc4l Nod2 Nol3
Nop2 Nop9 Noxo1 Npat Npc1 Nphp1 Npm3 Cnp Nsl1 Nsmce1 Nsmce3 Nsrp1 Nt5c Nt5dc1 Nuak2 Nucb2 Nudt8 Nufip1 Nup153 Nup155 Nup43 Nup93 Nus1 Nusap1 Oaf
Odad4 Olfml2b Opa3 Ophn1 Orc3 Orc4 Ormdl1 Osbp Osbp2 Osbpl3 Osbpl6 Osgepl1 Ostm1 Otoa Ovgp1 Oxr1 P2rx4 P2ry2 P4ha1 Pacrgl Paics Pakap Palld Panx1 Pag1
Papss1 Paqr4 Paqr8 Pard3 Parl Parp1 Parp10 Parp11 Parp2 Parpbp Patl1 Pbdc1 Pcgf3 Pcgf6 Pcif1 Pcmtd2 Pcnx4 Pcyt1a Pdap1 Pdcd10 Pdcd7 Pde5a Pde6d Pdgfa Pdha1
Pdia3 Pdik1l Pdk1 Pdk4 Pdlim5 Pdpn Pds5b Pdxdc1 Pdzd11 Pef1 Pelp1 Pepd Per1 Per3 Pex11g Pex14 Pex2 Pex3 Pfas Pfdn2 Pfdn5 Pfdn6 Pgd Pgm1 Pgm3
Phactr4 Phb2 Pheta1 Phf14 Phf20l1 Phf6 Phkg1 Phldb1 Phldb2 Phpt1 Phrf1 Phyh Pi4k2a Pias3 Pias4 Pigc Pigh Pign Pigt Pigu Pigyl Pin1 Pip4k2a Pip4p2 Pisd
Pisd-ps2 Pitrm1 Pja1 Pja2 Pkdcc Plagl2 Plcb1 Plcxd2 Pld2 Plekha5 Plekhb2 Plekhh1 Plekhh2 Plin2 Plod1 Pls3 Plscr3 Plscr4 Plxna1 Plxna2 Plxnb2 Pml Pmpca Pnmt Pnpla2
Pnpla8 Pofut2 Pogk Pold1 Pold3 Polr1e Polr1h Polr2e Polr2j Polr2k Polr3a Polr3e Polr3f Polr3gl Polrmt Pomk Pop4 Porcn Pot1a Pou2f1 Ppa1 Ppard Pphln1 Ppid Ppif
Ppig Ppil2 Ppil3 Ppil4 Ppm1a Ppm1g Ppm1m Ppme1 Ppp1cc Ppp1r11 Ppp1r16a Ppp2cb Ppp2r1a Ppp2r5a Ppp2r5e Ppp3cb Ppp4c Pptc7 Pradc1 Prdm4 Prdx2 Prkab1 Prkce Prkd2 Pkd2 Prkdc
Prkg1 Prkra Prkx Prmt2 Prodh Prorp Prorsd1 Prpf3 Prpf38a Prps1 Prps2 Prpsap2 Prr13 Prr14 Psen2 Psma5 Psmb5 Psmb6 Psmb7 Psmc3ip Psmd12 Psmd3 Psmf1 Psmg3 Psmg4
Psph Ptbp2 Ptbp3 Ptcd2 Ptdss2 Tep1 Ptov1 Ptpn1 Lars1 Ptprk Ptrh1 Pvt1 Pwwp2a Pwwp3b Pygb Qrfp Qrsl1 Qtrt2 R3hcc1l R3hdm4 Rab10 Rab11a Rab12 Rab13 Rab14
Rab18 Rab22a Rab30 Rab3il1 Rab3ip Rab43 Rab4a Rab5b Rab5c Rab5if Rabepk Rabgap1 Rabgef1 Rabl2 Rad23b Rad51ap1 Rad9a Raf1 Rai1 Ralgapb Ralgps2 Rapgef1 Rasa2 Rasa3 Rasa4
Rasl11b Rassf5 Raver1 Rb1cc1 Rbak Rbbp7 Rbfa Rbm12 Rbm12b2 Rbm17 Rbm19 Rbm25 Rbm42 Rbm5 Rc3h1 Rc3h2 Rcbtb1 Rcc1l Rcn3 Rdh11 Recql4 Reep2 Rel Rela Relb
Rest Retreg3 Rfc3 Rfc5 Rfng Rfx1 Rgs19 Rhbdf1 Ric8b Rictor Rilpl2 Rint1 Rmc1 Rmdn2 Rmdn3 Rmnd5b Rmp24 Rnd3 Rnf111 Rnf121 Rnf135 Zfp36 Rnf145 Rnf227 Rnf24
Rnf40 Rnft1 Rngtt Rnmt Rnpc3 Rnpep Rnu11 Robo1 Rogdi Ropn1l Rp2 Rpap2 Rpl14 Rpl28 Rpl30 Rpl36 Rpl37a Rpl38 Rpl7l1 Rplp0 Rps13 Rps20 Rps27 Rps27rt Rps28
Rps6ka5 Rragc Rras Rrm2b Rrp15 Rrp36 Rrs1 Rspry1 Rtca Rtf1 Rundc1 Runx3 Rusc2 S100a11 Sacm1l Safb Samhd1 Samtor Sart1 Sart3 Sass6 Saxo6 Sc5d Scamp5 Scfd1
Scg5 Scpep1 Sdcbp Sdhaf1 Sdhaf3 Sdhc Sec13 Sec16b Sec22b Sec31a Sec63 Selenoh Selenoi Selenok Selenon Selenot Sema4b Sema7a Sephs2 Sepsecs Septin11 Serac1 Serf2 Sergef Setd2
Sf3a3 Sf3b2 Sfxn4 Sgcd Sgms1 Sgpl1 Sgsh Sh2b1 Sh2d5 Sh3bp5l Sh3glb2 Shoc2 Sik1 Sirt6 Skil Skp2 Slc10a3 Slc11a2 Slc17a5 Rfc1 Slc22a15 Slc25a16 Slc25a25 Slc25a28 Slc25a33
Slc25a34 Slc25a40 Slc25a44 Slc25a51 Slc26a11 Slc26a2 Slc29a2 Slc29a3 Slc2a6 Slc2a8 Slc30a6 Slc31a2 Slc35a2 Slc35b1 Slc35f6 Slc38a6 Slc39a6 Slc40a1 Slc44a1 Rft1 Slc9a5 Slx1b Smarcb1 Smarcd2 Smc1a
Smim11 Smim26 Smim30 Smu1 Smurf1 Smyd1 Smyd4 Smyd5 Snai1 Snap23 Snap47 Snapc3 Snf8 Snhg10 Snhg6 Snhg9 Snip1 Snora52 Snora65 Snord100 Snord15b Snord49b Snord83b Snrnp200 Snrnp25
Snrnp27 Snrnp70 Snrpd2 Snx12 Snx29 Snx5 Snx9 Sobp Socs5 Sod1 Sorbs1 Sos2 Sox12 Spag1 Spag4 Spag5 Spag9 Spata24 Spata33 Spata7 Spdl1 Specc1 Spidr Spin4 Spop
Spout1 Spry4 Spryd4 Sptlc1 Sqor Srebf2 Srek1ip1 Srp14 Srp19 Srp68 Srp9 Srpk2 Srsf11 Srsf3 Srsf9 Ss18l2 Ssbp2 Ssna1 Ssr3 Ssx2ip St6galnac6 Stard13 Stard3nl Stard5 Stat2
Stat5b Stau2 Steap1 Stim2 Stimate Stip1 Stk11ip Stk24 Stk32c Stk39 Stk4 Strip1 Stx2 Stx4a Stxbp4 Sucla2 Sugp1 Sulf1 Sumf2 Sumo1 Syce2 Syne2 Syngr4 Synj1 Synpo2l
Sypl1 Tab3 Tacc3 Taco1 Tada2a Taf10 Taf12 Taf13 Taf1b Taf2 Taf3 Taf5 Taf7 Tamm41 Tanc1 Tango2 Tars1 TAZ Tbc1d1 Tbc1d13 Tbc1d16 Tbc1d22a Tbc1d7 Tbccd1 Tbce
Tcf3 Tctn2 Tdrkh Tecr Tedc1 Tefm Tenm4 Tent2 Tent4b Terc Tet2 Tex10 Tex2 Tex9 Tfb1m Tfip11 Tfpt Tgds Tgif2 Thada Thap6 Them4 Thoc1 Thoc2 Tiam2
Timm17a Timm22 Timmdc1 Tjp1 Tk2 Tkt Tle1 Tll2 Tlr4 Tm2d1 Tma7 Tmco1 Tmed10 Tmed3 Tmem106b Tmem119 Tmem128 Tmem131 Tmem141 Tmem147 Tmem151a Tmem161a Tmem161b Tmem18 Tmem185b
Tmem205 Tmem223 Tmem237 Tmem33 Tmem50a Tmem69 Tmem80 Tmem94 Tmx2 Tnfrsf12a Tnfrsf22 Tnks Tomm34 Tpd52l1 Tpd52l2 Tpk1 Tppp3 Tprkb Traip Trak2 Trap1 Trappc3 Trappc6a Triap1 Trib3
Trim26 Trim35 Trim44 Trim68 Trip4 Trir Trmt10c Trmt112 Trmt1l Trmt2b Trmt44 Trp53rkb Trps1 Tsc2 Tsc22d4 Tsen34 Tsen54 Tsn Tspan2 Tspan31 Ttbk2 Ttc1 Ttc17 Ttc19 Ttc21a
Ttc28 Ttc3 Ttf1 Ttl Ttll12 Ttyh3 Tubb2a Tubb4b Tube1 Tubgcp3 Tubgcp5 Tubgcp6 Tulp3 Tusc3 Tut4 Tvp23a Twf2 Twsg1 Txlng Txndc17 Txnl1 Txnrd2 U2surp Uaca Uba2
Uba6 Ubac1 Ubald2 Ube2a Ube2d-ps Ube2e1 Ube2g2 Ube2j1 Ube2n Ube2o Ube2r2 Ube2t Ube3a Uba52 Ubn2 Ubox5 Ubqln2 Ubr3 Ubtd2 Uck1 Ucp2 Ucp3 Ufsp1 Uggt2 Umps
Unc119 Unc13d Unc5c Unkl Upf2 Urod Usp19 Usp24 Usp45 Usp8 Utp20 Vac14 Vamp5 Virma Vps11 Vps26c Vps29 Vps37b Vps4a Vrk1 Vsig10 Vwa1 Vwa8 Wac Wapl
Washc2 Washc5 Wbp2 Wdr33 Wdr35 Wdr45b Wdr47 Wdr55 Wdr74 Wdr81 Wdr89 Wls Wnk4 Wnt9a Wrap53 Xab2 Xist Xpnpep1 Xpnpep3 Xpo6 Xrcc2 Rad51 Xrn1 Xrn2 Yaf2 Ybx3
Yeats4 Yif1a Yipf4 Yju2 Ykt6 Ypel3 Ythdf3 Zbtb17 Zbtb24 Zbtb41 Zbtb43 Zbtb44 Zbtb45 Zbtb49 Zbtb7a Zbtb9 Zc3h11a Zc3h12a Zc3h18 Zc3h3 Zc3h8 Zc3hc1 Zcchc10 Zdhhc9 Zfand4
Zfp108 Zfp128 Zfp142 Zfp148 Zfp160 Zfp169 Zfp182 Zfp202 Zfp235 Zfp24 Zfp280b Zfp280c Zfp316 Zfp326 Zfp35 Zfp369 Zfp382 Zfp445 Zfp449 Zfp472 Zfp523 Zfp526 Zfp53 Zfp560 Zfp579
Zfp593 Zfp606 Zfp628 Zfp661 Zfp69 Zfp696 Zfp746 Zfp747 Zfp763 Zfp764l1 Zfp770 Zfp780b Zfp790 Zfp799 Zfp866 Zfp869 Zfp871 Zfp93 Zfp930 Zfp935 Zfp938 Zfp94 Zfp954 Zfp958 Zfp963
Zfpm2 Zfr2 Zfta Zkscan5 Zkscan6 Zmat2 Zmym1 Zmym4 Zmynd12 Zmynd8 Znhit3 Znrd2 Znrf3 Zscan12 Zscan21 Zscan22 Zscan29 Zswim3 Zswim6 Zup1 Zw10
